Organism: Bos taurus
Source: Gene Ontology annotations
Aspect: biological process
Evidence codes: IBA biological aspect of ancestor; IEA electronic annotation; ISS sequence or structural similarity

Genes annotated directly (5):
- SULF1 (sulfatase 1): involved in, ISS; IBA; IEA
- RSPO3 (R-spondin 3): involved in, ISS
- SULF2 (sulfatase 2): involved in, IBA; IEA
- ZRANB1 (zinc finger RANBP2-type containing 1): involved in, ISS
- CSNK2A1 (casein kinase 2 alpha 1): involved in, ISS

Genes annotated directly: involved in, IEA (18):
A0AAF6ZDH4, ATP6V1C2, CCDC134, CCN4, CDC73, DACT1, DIXDC1, HHEX, HSP90B1, KANK1, LGR6, MESD, RSPO2, RSPO4, SALL1, SMARCA4, TERT, ZEB2

Genes annotated directly: involved in, IBA (4):
- TMEM132A (transmembrane protein 132A)
- F1MHU6
- ATP6AP2 (ATPase H+ transporting accessory protein 2)
- CRBN (cereblon)

Further genes annotated to more specific terms (44):
WNT5A PPM1N UBR5 RECK AMER1 RNF220 WDR48 TMEM198 PPM1B GPC3 RNF146A CSNK1D TNKS CSNK1G1 USP47 GID8 RNF146 TMEM198B GSKIP LRRK2 LGR5 RUVBL1 TGFB1 COL1A1 LRRK1
VCP TRPM4 PPM1A RSPO1 EGFR SCEL FRAT1 ILK NRARP CSNK1G3 TMEM9 TNKS2 BAMBI WNK1 NKD1 PLEKHA4 FZD9 JRK LGR4

GO term: positive regulation of Wnt signaling pathway
Any process that activates or increases the frequency, rate or extent of Wnt signal transduction.
Identifier: GO:0030177
Synonyms: positive regulation of frizzled signaling pathway; positive regulation of frizzled signalling pathway; positive regulation of Wnt receptor signaling pathway; positive regulation of Wnt receptor signalling pathway; positive regulation of Wnt-activated signaling pathway; up regulation of frizzled signaling pathway
Parent terms: is a positive regulation of signal transduction; is a regulation of Wnt signaling pathway
Regulates: positively regulates Wnt signaling pathway
Child terms with annotated genes: positive regulation of canonical Wnt signaling pathway (50); positive regulation of non-canonical Wnt signaling pathway (5)
